GO term: 3-mercaptopyruvate sulfurtransferase activity
Species: Arabidopsis thaliana
Database: Gene Ontology annotations
Description: Catalysis of the reaction: 2-oxo-3-sulfanylpropanoate + [thioredoxin]-dithiol = [thioredoxin]-disulfide + hydrogen sulfide + pyruvate + H+. Note that 2-oxo-3-sulfanylpropanoate is also known as 3-mercaptopyruvate.
Identifier: GO:0016784
Synonyms: 3-mercaptopyruvate sulphurtransferase activity; mercaptopyruvate sulfurtransferase activity
Parent terms: is a sulfurtransferase activity
Aspect: molecular function
Evidence codes: IBA biological aspect of ancestor; IDA direct assay; IEA electronic annotation

Genes annotated directly (2):
- MST1 (mercaptopyruvate sulfurtransferase 1): enables, IDA PMID:10951223; IEA; IBA
- RDH2 (rhodanese homologue 2): enables, IDA PMID:10951223; IEA; IBA
